Organism: Candida albicans SC5314
Source: Gene Ontology annotations
Aspect: biological process
Evidence codes: IBA biological aspect of ancestor

Genes annotated directly (1):
- RIM2 (Rim2p): involved in, IBA

GO term: pyrimidine nucleotide import into mitochondrion
The process in which a pyrimidine nucleotide is transported across the mitochondrial inner membrane, into the mitochondrial matrix.
Identifier: GO:1990519
Synonyms: mitochondrial pyrimidine nucleotide import
Parent terms: is a pyrimidine nucleotide transport; is a pyrimidine-containing compound transmembrane transport; is a nucleotide transmembrane transport
